# regulation of stem cell proliferation

Organism: Gallus gallus
Source: Gene Ontology annotations
Aspect: biological process
Evidence codes: IBA biological aspect of ancestor; IEA electronic annotation; ISS sequence or structural similarity

Any process that modulates the frequency, rate or extent of stem cell proliferation. A stem cell is a cell that retains the ability to divide and proliferate throughout life to provide progenitor cells that can differentiate into specialized cells.

Genes annotated directly (3):
- AGO3 (argonaute 3, RISC catalytic component): involved in, IEA
- HMGB2 (high mobility group box 2): involved in, ISS; IEA
- YAP1 (Yes associated protein 1): involved in, IBA

Further genes annotated to more specific terms (14):
EIF2AK2, EPCAM, FERMT1, FERMT2, GJA1, HNRNPU, KAT7, KDF1, KDM1A, PTPRC, SOX11, TERT, THPO, VEGFC

Identifier: GO:0072091
Parent terms: is a regulation of cell population proliferation
Regulates: regulates stem cell proliferation
Child terms with annotated genes: regulation of hematopoietic stem cell proliferation (3); regulation of mesenchymal stem cell proliferation (2); negative regulation of stem cell proliferation (2); positive regulation of stem cell proliferation (11)
